# GO0016525 negative regulation of angiogenesis

Organism: Mus musculus
Source: miEAA, miRWalk GO mature

microRNAs (27):
- mmu-let-7b-5p
- mmu-miR-103-3p
- mmu-miR-122-5p
- mmu-miR-124-3p
- mmu-miR-128-3p
- mmu-miR-136-5p
- mmu-miR-137-3p
- mmu-miR-146a-5p
- mmu-miR-148a-3p
- mmu-miR-149-5p
- mmu-miR-15a-5p
- mmu-miR-17-5p
- mmu-miR-181a-5p
- mmu-miR-19b-3p
- mmu-miR-206-3p
- mmu-miR-21a-5p
- mmu-miR-223-3p
- mmu-miR-24-3p
- mmu-miR-26a-5p
- mmu-miR-29b-3p
- mmu-miR-301b-3p
- mmu-miR-324-3p
- mmu-miR-34b-5p
- mmu-miR-511-3p
- mmu-miR-541-5p
- mmu-miR-758-3p
- mmu-miR-9-5p
